Gene set: psoriatic
Species: Homo sapiens
Database: Harmonizome dataset GeneRIF Biological Term Annotations
Set type: biological term
Association: gene-biological term associations from literature-supported statements describing functions of genes
Measurement: association by literature curation

Genes (192):
ACE AMBP AOC3 AREG ASAH2 ATF3 ATF4 AURKA AURKB BCL2 CALML5 CAMP CARD14 CASP1 CASP14 CCHCR1 CCL2 CCL22 CCND1 CCND2 CCND3 CCR4 CCR5 CD40 CD40LG
CD44 CDKN2A CEACAM1 CLEC7A CMA1 COL1A1 CRHR1 CRP CTSS CXCL10 CYP1A1 CYP4F8 DCSTAMP DEFB103B DEFB4A DGAT2 DNAJA3 DPP4 DUSP1 EGR1 ENG ERAP1 EZH2 FABP5 FGF10
FGF7 FLG FN1 FOS FOSL1 FOXO1 GAS6 GATA3 GBA1 GLI1 GLIS1 GRIN2C HBEGF HIF1A HLA-A HLA-B HLA-C HLA-DRB1 HLA-DRB4 HLA-G HRAS HRNR HSP90AA1 ID1 IFNG
IFNL1 IGFBP3 IGHA1 IL10 IL12B IL13 IL13RA2 IL15 IL17A IL17F IL17RA IL18 IL1B IL21 IL22 IL23A IL23R IL24 IL2RA IL33 IL36A IL36B IL36RN IL4R IL6
INS IRAK1 ITGA1 IVL JUNB KIF11 KIR2DS1 KIR2DS2 KRT16 LAMP3 LCE3B LCE3C LCN2 LPA LTA LTB4R LYN MAPK14 MAPK8 MAPKAPK2 MEFV MICA MIR146A MIR21 MKI67
MMP3 MMP9 MSN NAT9 NFKB1 NHERF1 NLRP3 NOD2 NR1H3 P2RX7 PDPN PLA2G4D PRL PSORS1C2 PSTPIP1 PTCH1 PTEN PTK2 PTPN22 PTPN6 PTTG1 RAB10 RARRES2 RBP4 REL
RPTOR RUNX3 RXRA S100A12 S100A4 S100A7 S100A7A S100A8 S100A9 SERPINB4 SLC6A4 SLC7A1 SLC7A2 SMAD2 SMAD4 SMAD6 SOCS1 SOCS3 SPP1 SPTLC1 SQSTM1 STAT3 STIP1 TBX21 TGFBR1
TLR2 TLR4 TLR9 TNF TNFRSF11A TNFRSF11B TNFRSF4 TNFSF11 TNFSF15 TNFSF4 TP53 TPSAB1 TRAF3IP2 TRAF6 TRB VEGFA WLS
